# sequence-specific double-stranded DNA binding

Organism: Gallus gallus
Source: Gene Ontology annotations
Aspect: molecular function
Further genes annotated only to more specific terms: 559
Evidence codes: IBA biological aspect of ancestor; IDA direct assay; IEA electronic annotation

Binding to double-stranded DNA of a specific nucleotide composition, e.g. GC-rich DNA binding, or with a specific sequence motif or type of DNA, e.g. promotor binding or rDNA binding.

Genes annotated directly (5):
- THRA (thyroid hormone receptor alpha): enables, IDA PMID:19170125; IEA
- THRB (thyroid hormone receptor beta): enables, IDA PMID:19170125; IEA
- LBX1 (ladybird homeobox 1): enables, IBA
- DPF1 (D4, zinc and double PHD fingers family 1): enables, IBA
- MTERF2 (mitochondrial transcription termination factor 2): enables, IBA

Genes annotated directly: enables, IEA (332):
JUN, HAND2, TBX2, MAFF, MSGN1, OTX1, AHR1A, HMX2, OLIG3, KLF3, HSF4, DLX2, NFIX, SREBF1, SPDEF, TBX20, DLX6, POU1F1, NFIB, NR4A1, SOX14, ETV7, DLX5, PAX6, LOC100857850,
HOXD4, ISL1, RXRG, FERD3L, HOXB1, NKX6-3, HOXD10, SKOR1, IRF8, IRF7, PTF1A, A0A8V0ZWL3, ZNF148, TCF7, ONECUT1, ZIC5, FOXJ2, HOXA4, EHF, HESX1, TFAP2C, FOXO4, ALX4, MSX1, RORB,
BHLHE40, A0A8V0YHD2, ARNT, A0A8V0XY91, ZNF276, PKNOX1, HOXB13, ATOH7, RXRA, HES1, MEF2D, NR5A2, NR2F1, EGR3, NFATC2, GCM2, A0A8V0XX09, ZBTB37, ZIC4, EN2, GLIS2, GSX1, CEBPD, MYCN, ETV5,
HIVEP1, ZBTB7B, ASCL1, GATA6, LOC101750514, CTCF, NR1D1, ISL2, BATF3, SOX8, IRX5, GATA5, FOXB1, SRF, ZBTB43, CLOCK, NR2F6, CEBPG, ONECUT2, HOXD8, ALX1, E2F1, MEIS2, TFCP2L1, IRF4,
NFATC3, TFEC, MSX2, CDX2, BHLHE41, POU4F3, NR1D2, LMX1B, A0A8V0ZSL5, ZBTB45, KLF5, GCM1, FOXA1, A0A1D5P264, TFEB, LMNB1, A0A8V0ZYL9, HOXC11, CREB3L4, HSF1, A0A8V0YCN1, FOXA2, TBX18, RUNX1, MAX,
ELF3, RFX4, SIX6, GRHL1, ELF5, GBX2, HSF2, A0A8V0YA64, POU3F2, GLIS3, CUX2, TLX3, HOXC13, GSC, MAFA, MYF6, NKX3-1, ATF6B, TFCP2, NHLH2, NPAS2, NR5A1, BACH2, MIXL1, FOXN2,
VSX1, IRF6, SOX10, NKX3-2, HOXD9, GATA3, A0A8V0ZF74, LOC107051857, ZBTB20, RFX2, LHX1, SP3, ZNF384, ZBTB18, PRRX2, TCF12, NHLH1, ZBTB14, ESRRG, BCL11B, IRX1, HOXC9, JUND, GFI1, TBX15,
ETS2, BHLHA15, BARHL1, NEUROG2, HNF4A, ZBED1, KLF12, HOXD11, HOXA10, HOXB2, RARA, XPA, ZNF76, EVX2, HNRNPU, PKNOX2, TCFL5, E2F2, ZIC3, RUNX2, NR1I3, TGIF1, SIX3, A0A8V0ZAS3, OVOL3,
FLI1, KLF10, OSR1, ZBTB26, ATF2, FOXE1, HEY1, HIC1, NFAT5, EMX2, ELF2, MYBL2, SREBF2, CEBPB, TBX19, SOX9, SMAD5, HOXA5, PAX2, ZNF410, HSF5, A0A8V1ADS8, ETV4, NKX2-5, HLF,
TBX22, HOXD3, E2F8, DMRTA2, OTX2, CPSF4, NR3C1, HOXA11, MYOG, CUX1, GATA4, RUNX3, SOX7, PAX7, ZBTB33, A0A8V0X683, EN1, ELF1, A0A8V1A7R6, PRDM1, NFATC1, OSR2, ELK4, GSC2, FOXP1,
ATF7, VAX1, LHX5, ATF4, ABL1, MEF2B, DMRT1, PHOX2B, HOXC8, FOS, YBX1, MEOX2, SIX5, NEUROD1, A0A8V0YNK0, LHX6, A0A8V0ZQH1, LHX8, MYOD1, NKX6-2, CCDC160, OLIG2, HOXD13, EOMES, HOXA6,
E2F7, RFX5, NEUROD2, ARX, FOXI1, ESR1, HOXB7, SP8, PROX1, HOXC10, NR2E1, ETV3, ELK3, ZNF821, SOX12, LHX9, ARNT2, TFAP4, GMEB2, HOXA1, BBX, LOC101748577, POU4F1, MAF, EVX1,
YY2, WT1, ZIC1, HOXB6, MEF2C, ATOH1, GLIS1, NFKB2, IRF5, TCF7L1, GLI3, TBX21, FOXK1, KLF8, FEV, BARHL2, GMEB1, HOXB9, KLF11, VSX2, NKX2-3, TBX3, LMX1A, LHX4, ASCL2,
A0A8V0ZG44, KDM5B, E2F3, BCL6, CREB3L1, GATA2, FOXQ1

Genes annotated directly: enables, IBA; IEA (9):
- LOC107056377 (GS homeobox 2-like)
- HOXD12 (homeobox D12)
- LBX2 (ladybird homeobox 2)
- MNX1 (motor neuron and pancreas homeobox 1)
- SOX30 (SRY-box 30)
- UNCX (UNC homeobox)
- HOXC12 (homeobox C12)
- FOXG1 (forkhead box G1)
- SHOX (short stature homeobox)

Identifier: GO:1990837
Synonyms: sequence-specific dsDNA binding
Parent terms: is a double-stranded DNA binding; is a sequence-specific DNA binding
Child terms with annotated genes: rDNA binding (6); transcription cis-regulatory region binding (853); DNA replication origin binding (11); centromeric DNA binding (3)
